Organism: Caenorhabditis elegans
Source: Gene Ontology annotations
Aspect: cellular component
Evidence codes: IDA direct assay

Genes annotated directly (1):
- cpl-1 (Cathepsin L-like): located in, IDA PMID:24829385

GO term: phagolysosome
A membrane-bounded intracellular vesicle formed by maturation of an early phagosome following the ingestion of particulate material by phagocytosis; during maturation, phagosomes acquire markers of late endosomes and lysosomes.
Identifier: GO:0032010
Parent terms: is a secondary lysosome; is a phagocytic vesicle
